Gene list: CORO1A
Species: Homo sapiens
Database: Harmonizome dataset Pathway Commons Protein-Protein Interactions
Description: coronin, actin binding protein, 1A. This gene encodes a member of the WD repeat protein family. WD repeats are minimally conserved regions of approximately 40 amino acids typically bracketed by gly-his and trp-asp (GH-WD), which may facilitate formation of heterotrimeric or multiprotein complexes. Members of this family are involved in a variety of cellular processes, including cell cycle progression, signal transduction, apoptosis, and gene regulation. Alternative splicing results in multiple transcript variants. A related pseudogene has been defined on chromosome 16. [provided by RefSeq, Sep 2010] (NCBI Entrez Gene Database, 11151)
Link: http://www.ncbi.nlm.nih.gov/gene/11151
Set type: interacting protein
Association: protein-protein associations from low-throughput or high-throughput protein-protein interaction data
Measurement: association by data aggregation

Genes (19):
- ACTB (actin beta)
- DKK1 (dickkopf Wnt signaling pathway inhibitor 1)
- FHL3 (four and a half LIM domains 3)
- FMNL1 (formin like 1)
- GIT2 (GIT ArfGAP 2)
- LMO2 (LIM domain only 2)
- MAGOH (mago homolog, exon junction complex subunit)
- NCF4 (neutrophil cytosolic factor 4)
- POLR1C (RNA polymerase I and III subunit C)
- POT1 (protection of telomeres 1)
- SMAD3 (SMAD family member 3)
- SMARCD1 (SWI/SNF related BAF chromatin remodeling complex subunit D1)
- SPATA20 (spermatogenesis associated 20)
- STAT3 (signal transducer and activator of transcription 3)
- TAB1 (TGF-beta activated kinase 1 (MAP3K7) binding protein 1)
- THBS1 (thrombospondin 1)
- UBC (ubiquitin C)
- UBE2G2 (ubiquitin conjugating enzyme E2 G2)
- YTHDC1 (YTH N6-methyladenosine RNA binding protein C1)
